autosomal dominant intellectual developmental disorder 60 with seizures
Drosophila melanogaster, Alliance of Genome Resources disease annotations

An autosomal dominant intellectual developmental disorder characterized by global developmental delay apparent in infancy, followed by onset of seizures in the first years of life that has material basis in heterozygous mutation in the AP2M1 gene on chromosome 3q27.

Identifier: DOID:0061050
Synonyms: autosomal dominant intellectual developmental disorder 60; autosomal dominant mental retardation 60; autosomal dominant mental retardation 60 with seizures; intellectual developmental disorder 60 with seizures; MRD60
Parent terms: is a autosomal dominant intellectual developmental disorder; is a epilepsy
Evidence codes: IEA electronic annotation

Associated genes (1):
- AP-2mu (Adaptor Protein complex 2, mu subunit): implicated via orthology, IEA based on AP2M1 (Hsa)
